Organism: Homo sapiens
Source: Rat Genome Database disease ontology annotations
Evidence codes: EXP inferred from experiment; IAGP association of genotype and phenotype; ISS sequence or structural similarity

Genes annotated directly (1):
- GATA4 (GATA binding protein 4): EXP from CTD; IAGP from ClinVar; IAGP from OMIM; 12 more

Disease: atrial heart septal defect 2
An atrial heart septal defect type 2 that has material basis in heterozygous mutation in the GATA4 gene on chromosome 8p23.
Identifier: DOID:0110107
Synonyms: ASD2; Atrial Septal Defect 2
Parent terms: is a autosomal dominant disease; is a atrial heart septal defect
